GTP 3',8'-cyclase activity
Pseudomonas aeruginosa PAO1, Gene Ontology annotations

Catalysis of the reaction: GTP=(8S)-3',8-cyclo-7,8-dihydroguanosine 5'-triphosphate.

Identifier: GO:0061798
Parent terms: is a carbon-carbon lyase activity
Aspect: molecular function
Evidence codes: IBA biological aspect of ancestor; IEA electronic annotation

Genes annotated directly (2):
- moaA1 (molybdenum cofactor biosynthesis protein A): enables, IEA; IBA
- moaA2 (cyclic pyranopterin monophosphate synthase): enables, IEA; IBA
